Organism: Homo sapiens
Source: Enrichr library Rummagene kinases
Set type: gene sets mined from supplementary tables of open-access papers
Resource: https://rummagene.com/

Genes (15):
- BRD4 (bromodomain containing 4)
- EGFR (epidermal growth factor receptor)
- ETV6 (ETS variant transcription factor 6)
- GLI1 (GLI family zinc finger 1)
- MET (MET proto-oncogene, receptor tyrosine kinase)
- NOTCH1 (notch receptor 1)
- NUTM2A (NUT family member 2A)
- NUTM2B (NUT family member 2B)
- NUTM2D (NUT family member 2D)
- NUTM2E (NUT family member 2E)
- NUTM2F (NUT family member 2F)
- NUTM2G (NUT family member 2G)
- PRKACA (protein kinase cAMP-activated catalytic subunit alpha)
- RSPO3 (R-spondin 3)
- TMPRSS2 (transmembrane serine protease 2)

Set: PMC9399837-DataSheet 1.docx-1-AKT3 AKT3
Study: PMC9399837
